GO term: protein targeting to peroxisome
Species: Macaca mulatta
Database: Gene Ontology annotations
Description: The process of directing proteins towards the peroxisome, usually using signals contained within the protein.
Identifier: GO:0006625
Synonyms: protein-peroxisome targeting
Parent terms: is a protein targeting; is a establishment of protein localization to peroxisome
Aspect: biological process
Evidence codes: IBA biological aspect of ancestor; IEA electronic annotation

Genes annotated directly (2):
- LONP2 (lon peptidase 2, peroxisomal): involved in, IEA; IBA
- ZFAND6 (zinc finger AN1-type containing 6): involved in, IBA

Genes annotated directly: involved in, IEA (4):
HACL1, PEX16, PEX1, PEX6
